# infantile-onset myofibrillar myopathy-2B

Organism: Xenopus laevis
Source: Alliance of Genome Resources disease annotations
Evidence codes: IEA electronic annotation

A myofibrillar myopathy that has material basis in homozygous mutation in the CRYAB gene on chromosome 11q23.

Associated genes (2):
- cryab.L (crystallin alpha B L homeolog): implicated via orthology, IEA based on CRYAB (Hsa)
- cryab.S (crystallin alpha B S homeolog): implicated via orthology, IEA based on CRYAB (Hsa)

Identifier: DOID:0080309
Synonyms: alpha-b crystalin-related fatal infantile hypertonic myofibrillar myopathy; fatal infantile hypertonic myofibrillar myopathy; MFM2B; MFM, fatal infantile hypertonic, alpha-b crystallin-related
Parent terms: is a autosomal recessive disease; is a myofibrillar myopathy
